# immunoglobulin receptor activity

Organism: Homo sapiens
Source: Harmonizome dataset GO Molecular Function Annotations 2025
Set type: molecular function
Association: gene-molecular function associations from curated gene annotations
Measurement: association by literature curation

Combining with the Fc region of an immunoglobulin protein and transmitting the signal from one side of the membrane to the other to initiate a change in cell activity. (Gene Ontology, GO_0019763)

Genes (10):
FCGR3B, LOC124905743, FCAR, FCGR2B, FCGR2A, FCGR1A, PIGR, CD200R1, FCER1G, FCGR2C

Link: http://amigo.geneontology.org/amigo/term/GO:0019763
